Cell type: M1 macrophage, Undefined
Species: Homo sapiens
Database: CellMarker 2.0
Cell Ontology: CL:0000863
Papers: Monocytes and macrophages, implications for breast cancer migration and stem cell-like activity and treatment. Oncotarget 2015 (PMID 26008983) | MicroRNAs in juvenile idiopathic arthritis: Can we learn more about pathophysiological mechanisms?. Autoimmunity reviews 2019 (PMID 31176874) | Cardiovascular Risk After SARS-CoV-2 Infection Is Mediated by IL18/IL18R1/HIF-2 Signaling Pathway Axis. Frontiers in immunology 2022 (PMID 35069552)
Tissue: Undefined
Condition: normal

Marker genes (17):
- CD68 (CD68 molecule): company (PMID )
- CD80 (CD80 molecule): company (PMID )
- CD86 (CD86 molecule): company (PMID ); experiment (PMID 35069552); review (PMID 31176874)
- CLEC7A (C-type lectin domain containing 7A): reported as CD369; company (PMID )
- FCGR1A (Fc gamma receptor Ia): reported as CD64; company (PMID )
- FCGR2A (Fc gamma receptor IIa): reported as CD32; company (PMID )
- FCGR3A (Fc gamma receptor IIIa): reported as CD16; company (PMID )
- IL-12: review (PMID 31176874)
- IL6 (interleukin 6): reported as IL-6; review (PMID 31176874)
- IRF5 (interferon regulatory factor 5): company (PMID )
- MERTK (MER proto-oncogene, tyrosine kinase): company (PMID )
- MHC class II: company (PMID )
- NOS2 (nitric oxide synthase 2): experiment (PMID 35069552)
- ROS1 (ROS proto-oncogene 1, receptor tyrosine kinase): reported as ROS; experiment (PMID 26008983)
- STAT1 (signal transducer and activator of transcription 1): company (PMID )
- TNF-α: review (PMID 31176874)
- TNFα: experiment (PMID 35069552)
